GO term: ligand-gated monoatomic ion channel activity
Species: Pseudomonas aeruginosa PAO1
Database: Gene Ontology annotations
Description: Enables the transmembrane transfer of an ion by a channel that opens when a specific ligand has been bound by the channel complex or one of its constituent parts.
Identifier: GO:0015276
Parent terms: is a monoatomic ion channel activity; is a ligand-gated channel activity
Aspect: molecular function
Evidence codes: IEA electronic annotation

Genes annotated directly (2):
- PA2204 (ABC transporter): enables, IEA
- PA5076 (ABC transporter): enables, IEA
